Organism: Homo sapiens
Source: DisGeNET, all sources
Class: Disease or Syndrome

Score below 0.1, mostly text-mined (7):
CPE, GCG, GCK, MT-CO3, NEUROD1, HNF1A, SOX13

Disease: Mitochondrial Diabetes
UMLS: C4330695
